Organism: Homo sapiens
Source: Enrichr library Rare Diseases GeneRIF Gene Lists
Set type: genes associated with a disease
Resource: https://www.ncbi.nlm.nih.gov/gene/about-generif

Genes (85):
ABCB1, KCNA5, LMNA, OSM, RAF1, NPPA, VKORC1, CYP2C9, NPR2, TRPM6, PITX2, TBX5, NKX2-6, KCNE2, EMD, NKX2-5, KCNE1, ELK1, KCNA1, CYP4F2, SPATC1L, MTHFR, TNFSF13, ABCB4, GNB2,
MAP2K4, TGFB1, GATA5, MMP28, PRKAG2, SCN4B, SRC, PTPN11, TTR, KCNJ2, MIF, ACTN2, THRB, TTN, NPR1, RETN, FGF12, SALL4, HSPB7, KCNK3, PDE4D, SLC22A25, CYP11B2, KCNH2, ATF3,
SCN5A, GJA5, GDF15, KCNJ5, FLNC, TNNI3, ADIPOQ, SCN1B, RYR1, CREM, ACE, GGCX, KCNQ1, CMA1, HSPB8, CLIC2, DDT, F5, RYR2, F13A1, TNNI3K, HSPB1, KCNE5, NUP155, GATA6,
AGTR1, APOE, CACNA1C, MYL4, GATA4, HCN4, NPR3, DES, HSPB6, MYBPC3

Set: Atrial fibrillation familial
